Tbp (TATA box binding protein)
Mus musculus, DoRothEA

Confidence scale: A (highest, curated) to E (lowest, predicted from motifs or co-expression)

Confidence C, negative mode of regulation (1):
Fus

Confidence C, positive mode of regulation (45):
Abt1 Actb Anxa2 App Bsg Cdkn1a Cflar Cyrib Des Dio2 Dnajb12 Fbxl5 Fn1 Hbp1 Hivep1 Ier5 Il10 Il13 Itpr1 Kdm2a Klf6 Lima1 Lin28b Luc7l2 Mb
Myc Ncor2 Nhsl3 Picalm Pmf1 Pnkp Prpf31 Prrc2b Rabgap1l Runx1 Samd4 Sec22c Serpine1 Smtn St6gal1 Tgif1 Thumpd3 Usp3 Usp45 Zmynd8
